buphthalmos
Drosophila melanogaster, Alliance of Genome Resources disease annotations

A hydrophthalmos characterized by early onset glaucoma in one or both eyes with elevated intraocular pressure, increased corneal diameter, and swelling of the globe and has symptom early vision loss, photophobia, blepharospasm, tearing, increased corneal diameter, increased corneal thickness, and enlarged globe. Buphthalmos is caused by severe congenital defects of the trabecular meshwork and anterior chamber angle that block aqueous outflow and raises intraocular pressure, leading to optic nerve atrophy and early vision loss.

Identifier: DOID:11211
Synonyms: GLAUCOMA 3A; GLC3; GLC3A; primary congenital glaucoma 3, A; primary congenital glaucoma 3A; simple buphthalmos
Parent terms: is a primary congenital glaucoma; is a hydrophthalmos
Evidence codes: IEA electronic annotation

Associated genes (4):
- croc (crocodile): implicated via orthology, IEA based on Foxc1 (Mmu)
- mgl (Megalin): implicated via orthology, IEA based on lrp2a (Dre)
- spo (spook): implicated via orthology, IEA based on CYP1B1 (Hsa); IEA based on CYP1B1 (Hsa), Cyp1b1 (Mmu)
- spok (spookier): implicated via orthology, IEA based on CYP1B1 (Hsa), Cyp1b1 (Mmu); IEA based on CYP1B1 (Hsa)
